GO term: cellular response to interleukin-1
Species: Bos taurus
Database: Gene Ontology annotations
Description: Any process that results in a change in state or activity of a cell (in terms of movement, secretion, enzyme production, gene expression, etc.) as a result of an interleukin-1 stimulus.
Identifier: GO:0071347
Synonyms: cellular response to IL-1
Parent terms: is a response to interleukin-1; is a cellular response to cytokine stimulus
Child terms with annotated genes: interleukin-1-mediated signaling pathway (14)
Aspect: biological process
Evidence codes: IEA electronic annotation; IMP mutant phenotype; ISS sequence or structural similarity

Genes annotated directly (3):
- HYAL1 (hyaluronidase 1): involved in, IEA; ISS
- PTGES (prostaglandin E synthase): involved in, IMP (occurs in endometrial stroma) PMID:18824521
- PTGS2 (prostaglandin-endoperoxide synthase 2): involved in, IMP (occurs in endometrial stroma) PMID:18824521

Genes annotated directly: involved in, IEA (17):
A0AAF6ZDH4, ADAMTS12, ANKRD1, CACTIN, CCL2, CCL5, CXCL8, DAB2IP, HIF1A, HYAL3, MAPK11, MAPK13, MYLK3, NKX3-1, PYCARD, RELA, SOX9

Genes annotated directly: involved in, ISS (5):
HYAL2, NR1D1, PTGIS, RBMXL2, USP10

Further genes annotated to more specific terms (13):
- IL1B (interleukin 1 beta)
- IL1R1 (interleukin 1 receptor type 1)
- IL1RAP (interleukin 1 receptor accessory protein)
- IL36R (interleukin 36 receptor)
- IRAK1 (interleukin 1 receptor associated kinase 1)
- IRAK2 (interleukin 1 receptor associated kinase 2)
- IRAK3 (interleukin 1 receptor associated kinase 3)
- IRAK4 (interleukin 1 receptor associated kinase 4)
- MAPK3 (mitogen-activated protein kinase 3)
- RPS6KA4 (ribosomal protein S6 kinase A4)
- ST18 (ST18 C2H2C-type zinc finger transcription factor)
- TNIP2 (TNFAIP3 interacting protein 2)
- TRAF6 (TNF receptor associated factor 6)
